GO term: histone H2B ubiquitin ligase activity
Species: Macaca mulatta
Database: Gene Ontology annotations
Description: Catalysis of the transfer of ubiquitin to a histone H2B substrate.
Identifier: GO:0141054
Parent terms: is a histone ubiquitin ligase activity
Child terms with annotated genes: histone H2B C-terminal K residue ubiquitin ligase activity (1)
Aspect: molecular function
Evidence codes: IEA electronic annotation

Genes annotated directly (1):
- MSL2 (MSL complex subunit 2): enables, IEA

Further genes annotated to more specific terms (1):
- RNF20 (ring finger protein 20)
